head
Brugia malayi, WormBase anatomy annotations

anterior-most body region containing the pharynx.

Identifier: WBbt:0005739
Parent terms: is a body region

Genes expressed here (1):
- Bma-dpy-18.2 (Uncharacterized protein): WBPaper00005678
